centrosome cycle
Sus scrofa, Gene Ontology annotations

The cell cycle process in which centrosome duplication and separation takes place. The centrosome cycle can operate with a considerable degree of independence from other processes of the cell cycle.

Identifier: GO:0007098
Synonyms: centrosome organisation; centrosome organization
Parent terms: is a cell cycle process; is a microtubule organizing center organization
Child terms with annotated genes: centriole-centriole cohesion (10); regulation of centriole-centriole cohesion (3); centrosome duplication (35); centrosome separation (4)
Aspect: biological process
Evidence codes: IBA biological aspect of ancestor; IEA electronic annotation

Genes annotated directly (2):
- HAUS4 (HAUS augmin like complex subunit 4): involved in, IEA; IBA
- HAUS5 (HAUS augmin like complex subunit 5): involved in, IEA; IBA

Genes annotated directly: involved in, IEA (17):
PPP1R12A, CEP44, SDCCAG8, CDK5RAP2, XRCC2, SSX2IP, AURKA, NPM1, PCM1, HAUS2, CEP68, HAUS7, CHD3, PLK1, CKAP5, UVRAG, NUP62

Genes annotated directly: involved in, IBA; IEA (5):
- CROCC (ciliary rootlet coiled-coil, rootletin)
- PARD6A (par-6 family cell polarity regulator alpha)
- HAUS8 (HAUS augmin like complex subunit 8)
- CEP120 (centrosomal protein 120)
- HAUS1 (HAUS augmin like complex subunit 1)

Genes annotated directly: involved in, IBA (6):
CEP192, HEPACAM2, KIAA1614, PARD6B, PARD6G, PDE4DIP

Further genes annotated to more specific terms (38):
CETN1, CEP85, CHORDC1, BRCA2, CDK2, CCP110, POC5, NEK2, WDR90, CCDC57, CNTLN, DEUP1, CETN4, CEP250, CETN2, CEP72, RTTN, C2CD3, POC1B, CEP63, SGO1, CTNNB1, PLK4, PITPNM3, NIN,
CEP295, CPAP, ITGB1BP2, SASS6, BRSK1, CEP135, CEP152, DCTN1, SAC3D1, WDR62, CNTROB, USP33, ARHGEF10
